PMC6547541-13059 2019 1713 MOESM2 ESM.xlsx-PageRank DN-Unnamed 37
Homo sapiens, Enrichr library Rummagene signatures

Study: PMC6547541
Set type: gene sets mined from supplementary tables of open-access papers
Resource: https://rummagene.com/

Labelled down (177):
SUB1, TOB2, NME1-NME2, MED12, SMYD3, RBPJ, RPS6KB2, TCEA3, SORBS3, PRKD2, POLR2H, KDM2A, ZNF598, MLLT1, SMO, MTA2, POFUT1, HCFC1, NME2P1, NUP85, NSD3, RPL39, TEAD4, IRF7, REL,
ERCC3, YAP1, NAA60, RAF1, TNFRSF1B, NKX6-1, F2, NOS1, NFKBIL1, SATB1, RPLP0P6, ZFHX3, ZXDA, EIF2AK3, MED25, HMG20B, SAV1, MAP3K5, PDPK1, RBM14, MRTFB, FZD2, P2RY1, PTK2B, HGS,
RPL7, MAVS, MKNK2, KLF6, H1-2, MRTFA, SRSF9, MGRN1, MED1, PARP10, DOT1L, SF3B4, SMARCA2, PTPN22, POLDIP3, ESR1, RGS2, IRF5, ZNF880, RPS2, ERP29, PIWIL2, TRADD, HOXB2, MNAT1,
SLC9A1, IRF6, TAF8, VTN, PBX1, WWC1, TFPT, TET2, NR2F2, SNRPA, SMAD6, SMARCD1, HNRNPA0, ZNF444, ZNF205, PSMB10, TSKU, S1PR1, MYBL2, SAMHD1, PROX1, SIRT6, PRKDC, PTPA, SMARCD3,
UBXN2A, MNT, ZXDB, RHOG, TNFSF13, MTG1, TAF11, JUN, TCF19, TIPARP, RNF40, LGR4, NOSTRIN, TRIM62, MET, PYHIN1, MORF4L1, MAML1, PLA2G1B, MICAL2, OVOL1, MPV17L2, TCF7L1, ZBTB22, RBX1,
PAWR, TRIM38, ZNF667, MECP2, U2AF2, TCF3, SCYL1, RUVBL2, RLIM, HES6, CTH, ORC1, FLII, MNDA, ETS1, PIM1, SIX3, RPLP0, MEGF8, HMGA1, THRAP3, XRCC6, ELAVL1, TRAF7, LMNA,
NPNT, SNRNP70, PINK1, SMAD1, SEC16B, INPPL1, ILK, SPRED2, KHSRP, SSB, SFPQ, PDPK2P, FGF10, FZD5, SIRT7, IGF2, TRIM11, MTA1, RBM14-RBM4, MED22, SCRT1, ZBTB7A, MKKS, NME2, MAP2K3,
CIC, TRIM8
